Gene set: Periosteum
Species: Homo sapiens
Database: Enrichr library Jensen TISSUES
Set type: genes or proteins expressed in a tissue or cell type
Resource: http://tissues.jensenlab.org/

Genes (30):
- BHLHE22 (basic helix-loop-helix family member e22)
- CBL (Cbl proto-oncogene)
- CCL2 (C-C motif chemokine ligand 2)
- CCL3 (C-C motif chemokine ligand 3)
- CD68 (CD68 molecule)
- CSF1 (colony stimulating factor 1)
- CSF1R (colony stimulating factor 1 receptor)
- CSF2 (colony stimulating factor 2)
- CTSB (cathepsin B)
- CTSS (cathepsin S)
- IL17A (interleukin 17A)
- IL1A (interleukin 1 alpha)
- ITGAM (integrin subunit alpha M)
- ITGB3 (integrin subunit beta 3)
- KIT (KIT proto-oncogene, receptor tyrosine kinase)
- MAPK1 (mitogen-activated protein kinase 1)
- MMP14 (matrix metallopeptidase 14)
- MMP9 (matrix metallopeptidase 9)
- NANOG (Nanog homeobox)
- PLCG2 (phospholipase C gamma 2)
- PTK2B (protein tyrosine kinase 2 beta)
- PXN (paxillin)
- SLCO2A1 (solute carrier organic anion transporter family member 2A1)
- SOX2 (SRY-box transcription factor 2)
- SPI1 (Spi-1 proto-oncogene)
- SQSTM1 (sequestosome 1)
- SRC (SRC proto-oncogene, non-receptor tyrosine kinase)
- STAT3 (signal transducer and activator of transcription 3)
- TNF (tumor necrosis factor)
- TYROBP (transmembrane immune signaling adaptor TYROBP)
